Curated Gene Ontology annotations of one organism
Evidence codes: ISS sequence or structural similarity

plasma membrane-derived thylakoid membrane (cellular component, GO:0031676)
- cpcB (C-phycocyanin beta subunit): located in, ISS
- psbV (Photosystem II extrinsic protein V): located in, ISS
- cpcA (C-phycocyanin alpha subunit): located in, ISS

Organism: Aphanizomenon flos-aquae
